neoplasm of the skin
Homo sapiens, Harmonizome dataset GWASdb SNP-Phenotype Associations

Link: http://jjwanglab.org/gwasdb/gwasdb2/gwasdb2/go_trait/HP:0008069
Set type: phenotype
Association: gene-phenotype associations by manual GWAS curation
Measurement: genetic association by data aggregation from genome-wide association and other genetic association studies

Genes (29):
- APOE (apolipoprotein E)
- MC1R (melanocortin 1 receptor)
- IRF4 (interferon regulatory factor 4)
- TOMM40 (translocase of outer mitochondrial membrane 40)
- LPA (lipoprotein(a))
- LDLR (low density lipoprotein receptor)
- TYR (tyrosinase)
- TP53 (tumor protein p53)
- DNAH11 (dynein axonemal heavy chain 11)
- NTM (neurotrimin)
- HERC2 (HECT and RLD domain containing E3 ubiquitin protein ligase 2)
- LRFN2 (leucine rich repeat and fibronectin type III domain containing 2)
- PADI6 (peptidyl arginine deiminase 6)
- CLPTM1L (CLPTM1 like)
- HMGCR (3-hydroxy-3-methylglutaryl-CoA reductase)
- ABCG8 (ATP binding cassette subfamily G member 8)
- SLCO1B1 (solute carrier organic anion transporter family member 1B1)
- APOC1 (apolipoprotein C1)
- PIP5K1B (phosphatidylinositol-4-phosphate 5-kinase type 1 beta)
- UBAC2 (UBA domain containing 2)
- FBXO33 (F-box protein 33)
- VWF (von Willebrand factor)
- FBXO11 (F-box protein 11)
- USP34 (ubiquitin specific peptidase 34)
- CETP (cholesteryl ester transfer protein)
- SLC17A8 (solute carrier family 17 member 8)
- ABCC2 (ATP binding cassette subfamily C member 2)
- PLCXD2 (phosphatidylinositol specific phospholipase C X domain containing 2)
- RELN (reelin)
